GO term: cortical microtubule
Species: Arabidopsis thaliana
Database: Gene Ontology annotations
Description: Arrays of microtubules underlying and connected to the plasma membrane in the cortical cytosol.
Identifier: GO:0055028
Parent terms: is a cytoplasmic microtubule; part of cortical microtubule cytoskeleton
Child terms with annotated genes: cortical microtubule, transverse to long axis (18); cortical microtubule plus-end (2)
Aspect: cellular component
Evidence codes: IBA biological aspect of ancestor; IDA direct assay; IEA electronic annotation; IMP mutant phenotype

Genes annotated directly (45):
- AIR9 (Outer arm dynein light chain 1 protein): located in, IDA PMID:17027491; IDA PMID:25908862
- AT1G07120 (CHUP1-like protein): is active in, IBA | located in, IDA PMID:31198941
- AT1G19835 (filament-like protein (DUF869)): colocalizes with, IDA PMID:27768706
- AT1G27850 (RUN/FYVE domain protein): is active in, IBA | located in, IDA PMID:31601644
- AT1G48280 (hydroxyproline-rich glycoprotein family protein): is active in, IBA | located in, IDA PMID:31198941
- AT1G50890 (ARM repeat superfamily protein): located in, IDA PMID:36243013; IEA
- AT1G70950 (TPX2 (targeting protein for Xklp2) protein family): is active in, IBA | located in, IDA PMID:33846350
- AT1G77460 (CELLULOSE SYNTHASE INTERACTIVE 3): is active in, IBA | located in, IDA PMID:24368796; IEA
- AT2G25480 (TPX2 (targeting protein for Xklp2) protein family): colocalizes with, IBA
- AT2G35880 (TPX2 (targeting protein for Xklp2) protein family): colocalizes with, IDA PMID:33730147; IBA
- AT2G38160 (uncharacterized protein): located in, IDA PMID:31601644
- AT2G40070 (flocculation FLO11-like protein): located in, IDA PMID:31601644
- AT3G08670 (serine/arginine repetitive matrix-like protein): is active in, IBA | located in, IDA PMID:31601644
- AT3G09000 (proline-rich family protein): is active in, IBA | located in, IDA PMID:31601644
- AT3G14170 (hypothetical protein (DUF936)): colocalizes with, IDA PMID:29133465
- AT3G23090 (TPX2 (targeting protein for Xklp2) protein family): colocalizes with, IDA PMID:23653471 | located in, IDA PMID:23653471
- AT3G51540 (mucin-5AC-like protein): is active in, IBA | located in, IDA PMID:31601644
- AT4G11990 (Cell cycle regulated microtubule associated protein): located in, IDA PMID:32235723
- AT4G18570 (Tetratricopeptide repeat (TPR)-like superfamily protein): is active in, IBA | located in, IDA PMID:31198941
- AT4G22860 (Cell cycle regulated microtubule associated protein): located in, IDA PMID:32235723
- AT4G32330 (TPX2 (targeting protein for Xklp2) protein family): colocalizes with, IDA PMID:26134166; IBA
- AT5G01280 (GPI-anchored protein): is active in, IBA | located in, IDA PMID:31601644
- AT5G07170 (Cell cycle regulated microtubule associated protein): located in, IDA PMID:32235723
- AT5G17410 (Spc97 / Spc98 family of spindle pole body (SBP) component): located in, IDA PMID:20935636
- AT5G62240 (Cell cycle regulated microtubule associated protein): located in, IDA PMID:32235723
- CKL6 (casein kinase I-like 6): located in, IDA PMID:18945931; IMP PMID:19820321
- CSI1 (binding protein): is active in, IBA | located in, IDA PMID:24368796; IEA
- FRA1 (P-loop containing nucleoside triphosphate hydrolases superfamily protein): located in, IDA PMID:25646318
- IQD13 (IQ-domain 13): is active in, IBA | located in, IDA PMID:28803875
- iqd21 (IQ-domain 21): is active in, IBA | located in, IDA PMID:36263896
- IQD5 (IQ-domain 5): is active in, IBA | located in, IDA PMID:29976837; IDA PMID:30407556
- KLCR1 (Tetratricopeptide repeat (TPR)-like superfamily protein): colocalizes with, IDA PMID:32487563; IBA
- KLCR2 (Tetratricopeptide repeat (TPR)-like superfamily protein): colocalizes with, IDA PMID:32487563; IBA
- KLCR3 (Tetratricopeptide repeat (TPR)-like superfamily protein): colocalizes with, IBA
- MAP18 (microtubule-associated protein 18): colocalizes with, IDA PMID:17337629
- MAP65-1 (microtubule-associated proteins 65-1): located in, IDA PMID:19060108
- MAP65-2 (microtubule-associated protein 65-2): located in, IDA PMID:19060108
- MAP65-5 (microtubule-associated protein 65-5): located in, IDA PMID:19060108
- NEK6 (serine/threonine-protein kinase NEK5): is active in, IBA | located in, IDA PMID:18266916
- PLE (Microtubule associated protein (MAP65/ASE1) family protein): located in, IDA PMID:19060108
- SPC98 (spindle pole body component 98): located in, IDA PMID:20935636
- SPR1 (spiral1): colocalizes with, IDA PMID:15084720
- TOR1 (ARM repeat superfamily protein): located in, IEA
- WVD2 (TPX2 (targeting protein for Xklp2) protein family): is active in, IBA | located in, IDA PMID:17319849
- ZWI (kinesin-like calmodulin-binding protein (ZWICHEL)): located in, IDA PMID:26287478

Genes annotated directly: is active in, IBA (7):
Nek7, AT1G54460, IQD14, WDL1, AT1G44120, NEK5, AR791

Further genes annotated to more specific terms (16):
- EB1B (end binding protein 1B)
- RIC1 (ROP-interactive CRIB motif-containing protein 1)
- EB1a (microtubule end binding protein EB1A)
- MAP70-3 (microtubule-associated proteins 70-3)
- MAP70-2 (microtubule-associated proteins 70-2)
- SP1L3 (SPIRAL1-like3)
- MAP70-4 (microtubule-associated proteins 70-4)
- CDC2 (cell division control 2)
- MAP70-1 (microtubule-associated proteins 70-1)
- AT1G21810 (filament-like protein (DUF869))
- SP1L4 (SPIRAL1-like4)
- SP1L5 (SPIRAL1-like5)
- CESA6 (cellulose synthase 6)
- SP1L1 (SPIRAL1-like1)
- SP1L2 (SPIRAL1-like2)
- AT3G05270 (filament-like protein (DUF869))
